presynaptic active zone cytoplasmic component
Macaca mulatta, Gene Ontology annotations

A specialized region below the presynaptic membrane, characterized by electron-dense material, a specialized cytoskeletal matrix and accumulated (associated) synaptic vesicles.

Identifier: GO:0098831
Synonyms: cortex of presynaptic active zone; presynaptic zone cortex
Parent terms: is a cell cortex region; part of presynaptic active zone
Child terms with annotated genes: cytoskeleton of presynaptic active zone (2)
Aspect: cellular component
Evidence codes: IBA biological aspect of ancestor; IEA electronic annotation

Genes annotated directly (3):
- CTBP2 (C-terminal binding protein 2): is active in, IEA
- CTNNB1 (catenin beta 1): is active in, IEA
- PPFIA3 (PTPRF interacting protein alpha 3): is active in, IEA

Genes annotated directly: is active in, IBA (6):
RIMS1, ERC2, RIMBP2, ERC1, RIMS2, RIMS3

Further genes annotated to more specific terms (2):
- BSN (bassoon presynaptic cytomatrix protein)
- PCLO (piccolo presynaptic cytomatrix protein)
